# NFYA (nuclear transcription factor Y subunit alpha)

Organism: Homo sapiens
Source: ChEA3 tissue library, heart
Content: genes co-expressed with the factor in samples of this tissue

Co-expressed genes (300):
CKAP5, IPO9, BAZ1B, RCOR1, CTNND1, SIN3A, MED1, CHD8, KIAA0753, PAXIP1, SMC3, TTC17, CAPRIN1, ARHGAP32, SUPT20H, ZBED4, S100PBP, XPO7, BRD8, CBX1, XRCC5, FUBP1, WDR19, TOPBP1, R3HDM1,
ZNF318, CSTF3, DROSHA, NIPBL, SMARCAD1, EZH2, ZNF134, YEATS2, ZBTB34, NUP160, TCF12, ZNF207, TTI1, PRR14L, SMC1A, ZNF618, GDI2, DDX18, NCBP1, SYNRG, SNRNP200, CCDC77, TP53BP1, WDR75, NUP153,
POLA1, RBM12, TNKS, SETD2, MEX3C, CNOT6, JADE3, ARHGAP19, POLD3, APAF1, NUP50, KDM1A, AADAT, HMGXB4, SPIN1, CPAP, CSE1L, VEZT, POGK, DMTF1, HNRNPR, ZNF532, TCF20, CPSF3, XRN2,
MSH2, CCNJ, ACTL6A, FANCI, CTCF, ZNF334, RPL6, DCAF7, FARP1, KIF23, DDX52, SIMC1, ZNF202, SPDL1, CDC23, SLC37A3, SLC35B4, MBTD1, RFX7, CEP89, LARS1, GEN1, NEO1, LPIN2, CEP95,
ICE1, ZSCAN9, ASXL1, NDC1, SUV39H2, ZMYM4, ZNF740, STIL, QSER1, SFPQ, PRRC2C, NUP205, TNKS2, ACACA, ZSCAN29, DDX55, SGPL1, NUP188, ALDH7A1, U2SURP, ZNF473, PNN, TTC3, WAPL, SP1,
MCM8, TCERG1, KHDRBS1, SNX5, IREB2, TTLL4, PRPF8, TRIM5, POLR2D, ZNF623, CHD1L, HS2ST1, ZMYND8, BCL9, NSD3, PRPF38A, TPP2, CPSF6, MSH6, FBXO5, ACIN1, ZFP62, CTPS2, CIP2A, RACGAP1,
NUP155, CCDC14, PWWP2A, REST, CASK, KCTD3, ARHGAP11A, ZW10, ZNF146, PUM1, PDCD11, WDR27, HEATR6, NONO, PIK3C3, KIF15, ZBTB5, SAP130, TARBP1, FAM171A1, KDM6A, ZSCAN25, SETDB1, FIRRM, TAF2,
SUDS3, KIF4A, C4orf46, UBTD2, PPWD1, DDX42, MAP4K4, POLR3C, RALGPS2, BLMH, MCM6, GXYLT1, BTBD7, BUB1B, TLK2, TPR, ZSCAN12, POLR1B, CHAMP1, ADGRL2, RBBP8, MIS18BP1, MIS12, APEX1, ZIK1,
LUC7L, MED12, DDX46, TP53BP2, RAD54L2, CHD2, RRP1B, CDK8, SCAF4, NCBP3, WDCP, RFWD3, ZNF195, CDC7, ZNF35, NPM1, PBX1, SRPK1, CCDC6, RAD18, SEC24B, TDG, MAPK8, CCT2, SF3B1,
BORA, ZBTB33, GTF3C3, PPP4R1, MASTL, ADNP, UMPS, SUCO, NOL8, KNSTRN, DHX8, MAGI3, KIF18A, CNOT1, SLC25A13, EXO1, ETV3, LDAH, RNF4, SRSF6, NEMP1, OTUD3, HPS4, RBM26, KIF20A,
CRACD, DNMT3A, ARID2, NFRKB, MTF2, FANCD2, WDR48, DHX9, THRAP3, PLK4, ZKSCAN5, CSTF1, EIF4G2, PPP4R3A, RPL5, POLA2, UBXN7, DTL, CEP290, N4BP1, SMC6, CHEK1, BRWD3, DLGAP5, DDX50,
LSM14A, SENP1, HNRNPUL1, MED28, OLA1, PIP5K1A, RPGRIP1L, ZNF93, ZNF587, ANKRD17, ANKRD45, PARD6G, GMPS, SLX4IP, PDS5B, HNRNPDL, GINS1, POLE, RSL1D1, ESPL1, USP7, ZRANB3, IGF2BP2, DLG5, CLK2
